Transcription factor: CAMTA2 (calmodulin binding transcription activator 2)
Species: Homo sapiens
Database: ChEA3 tissue library, upper GI
Content: genes co-expressed with the factor in samples of this tissue

Co-expressed genes (300):
ZNF710 C4A NOP53 SLC45A4 CSPG4P10 WDR81 CCDC85C NEURL4 SLCO4A1 TBC1D14 ZNF316 C4B_2 OGFRL1 OPLAH IRAK3 GAS6 ZFAT GRPR NDRG2 CDK3 BCR LMTK2 MLEC TRIM25 VWF
TBC1D2B NUMA1 LGALS9C ZSWIM8 ALX3 ADCY9 RP11-903H12.5 ARMC5 E2F4 MYL9 GABRP RP11-274B21.12 ESRRA LMOD1 C4B RASA4DP HCG9P5 ZNF75A MFAP3L HAPSTR1 CPEB2 SELENON MAPKBP1 SUN2 LGALS9B
VIPR1 NUTM2B ZBTB45P1 CSPG4P11 RNF213 ZNF57 RP11-274B21.2 RP11-295P9.13 BAHD1 PPP1R9B KIF1C TMC5 PDXDC1 GALNT2 RP11-505K9.4 ZNF337 TBC1D3B TAOK1 CH17-385C13.2 DNAJC5 IDO1 SP140 RNF103 ARHGEF25 NUTM2A
H2BP2 MT1X RP11-553K23.2 CTB-75G16.1 FBXL22 BLTP2 MALL RP11-1280N14.3 HMCN2 FMO2 BEND3P3 SYNM CDC42BPB PLEKHM2 DDX39B KRT8P46 KIF13B ACTG1P10 RP11-1212A22.1 EIF2AK3 FBXL19 ZBTB45P2 TTC36 FURIN RIOX1
ITGAV RP11-701H24.9 RP11-123K3.4 TMEM61 RP11-458D21.5 PDPK2P MAPK9 MGAT4B RP11-250H24.2 RP11-231C14.6 SPDYE2B ZNF410 RP11-611O2.3 CUL9 ACTG1P3 TPTE2P5 MPRIP ZBTB32 CYP4F2 KLF13 KMT2D GUCY2C LRRC37A15P DES DPP9
FDPSP7 UBAP2L CASTOR2 CYP4F29P NLRC5 SCAND3 UHRF2P1 STEAP3 RP11-488L18.4 AC090958.5 RP11-419C5.2 YAP1 AC068279.3 EEF1A1P5 SPDYE2 HGS MGAM RP11-346J10.2 SKOR1 SASH3 ALDH3B2 AC130709.1 CERS2 IL9RP3 TMEM71
UPK1A PODN PER3 CD101 GPR78 RP11-381O7.3 RP11-77K12.5 GS1-114I9.3 ASS1P1 KIAA0040 HCG4P7 XYLT1 HMGN2P28 MUC22 MST1R CHRM1 GAPDHS ST6GALNAC6 POLDIP2 SMURF1 KRT18P34 APBB1IP C1QTNF3-AMACR KRT18P7 SPINK7
UBAP2 OS9 SPDYE18 PLIN4 RBBP4P1 CSPG4P13 LGALS9 TRIM17 AP000304.12 HTT RP11-119D9.4 PRICKLE2 RNASE7 RBBP4P2 SGSM2 RNF186 CTD-2331H12.5 AGO2 ST3GAL1P1 RP11-508N22.9 RPL23AP81 RP11-50E11.2 DEFB109D AL365273.1 FIGNL2
MT1M VAC14 FAM91A1 TCIRG1 RP11-343C2.9 MROH1 AKAP13 LDHAL6B TACR2 ACKR5 H3-7 CDRT15P1 CTC-250P20.2 MAL2 HNRNPA1P7 IGHJ2 CTD-2575K13.6 CYP27B1 TRPM5 AC093724.2 RP11-697N18.3 MYADML2 RP13-210D15.9 RP11-23J9.7 MYH6
FCGR2C IFNWP19 RP11-495P10.10 RP3-465N24.5 HCG22 C6orf47 TRIOBP MICAL2 RP11-384K6.6 PRSS51 SIGLEC6 ENPP7P2 SPDYE6 BMS1P3 DAB2IP OR2C3 C3orf80 KRT18P60 DFFBP1 FAM25BP ARHGEF37 CPSF1P1 RP11-456N14.6 RAB1B ILK
CDRT15 TUBA3D CALML3 PKD1L3 RP11-453E17.3 AC004381.8 RP11-55J15.2 RP5-1065J22.4 RP11-100G15.12 HMGN4 RP11-204M4.2 CYP4F25P IGKV3OR2-268 AC027682.1 UBE2L2 PCBP2 DYNC1H1 CICP16 CTC-471F3.5 CSPG4 RPL23AP1 GABARAPL1 CYP4F23P MAFIP DKC1
SERTM2 DRICH1 LTBP2 FAM91A3P RP11-475I24.9 CAPN5 PDPR HMGN2P38 KRT37 FCGR2B ZNF705EP CPO IGHE RP11-275F13.3 CLCA3P RP11-27I1.4 CCDC150P1 AC092835.2 PCNX3 UBE2L4 XXBAC-BPG181B23.6 RP11-274B21.13 SNX18P26 AGAP13P SAA1
